Organism: Rattus norvegicus
Source: miEAA, miRWalk GO mature

microRNAs (4):
rno-miR-1-3p, rno-miR-494-3p, rno-miR-206-3p, rno-miR-320-3p

microRNA set: GO0001974 blood vessel remodeling
